Organism: Danio rerio
Source: FishEnrichr library GO Cellular Component 2018
Set type: genes annotated to a Gene Ontology cellular component

Genes (12):
exosc8, mphosph6, exosc4, exosc9, exosc1, exosc5, exosc6, dis3, exosc2, exosc3, exosc7, dis3l

Gene set: nuclear exosome (RNase complex) (GO:0000176)
